# CARVEDILOL

Organism: Homo sapiens
Source: DGIdb

Targets (22):
- ABCB1 (ATP binding cassette subfamily B member 1): PharmGKB
- ADRA1A (adrenoceptor alpha 1A): inhibitor; ChEMBL, GuideToPharmacology, TEND, TdgClinicalTrial
- ADRA1B (adrenoceptor alpha 1B): inhibitor; ChEMBL
- ADRA1D (adrenoceptor alpha 1D): inhibitor; ChEMBL, TTD
- ADRB1 (adrenoceptor beta 1): inhibitor; ChEMBL, GuideToPharmacology, TEND, TdgClinicalTrial
- ADRB2 (adrenoceptor beta 2): inhibitor; ChEMBL, GuideToPharmacology, NCI, TEND, TdgClinicalTrial
- ADRB3 (adrenoceptor beta 3): inhibitor; ChEMBL, GuideToPharmacology
- BAX (BCL2 associated X, apoptosis regulator): NCI
- BAZ2B (bromodomain adjacent to zinc finger domain 2B): DTC
- CYP1A2 (cytochrome P450 family 1 subfamily A member 2): NCI
- CYP2D6 (cytochrome P450 family 2 subfamily D member 6 (gene/pseudogene)): FDA
- DRD1 (dopamine receptor D1): DTC
- GJA1 (gap junction protein alpha 1): NCI
- GSR (glutathione-disulfide reductase): NCI
- KDM4E (lysine demethylase 4E): DTC
- LEP (leptin): NCI
- NOS1 (nitric oxide synthase 1): NCI
- PPARA (peroxisome proliferator activated receptor alpha): PharmGKB
- RYR2 (ryanodine receptor 2): inhibitor; GuideToPharmacology
- SLCO1B1 (solute carrier organic anion transporter family member 1B1): PharmGKB
- UGT2B7 (UDP glucuronosyltransferase family 2 member B7): PharmGKB
- XDH (xanthine dehydrogenase): NCI
